Penetrating foot ulcers
Homo sapiens, Human Phenotype Ontology gene annotations

Identifier: HP:0001026
Parent terms: is a Skin ulcer

Genes with this phenotype in their diseases (6):
- SBF2 (SET binding factor 2): Charcot-Marie-Tooth disease type 4B2 (ORPHA:99956, occasional)
- ATL3 (atlastin GTPase 3): Hereditary sensory and autonomic neuropathy type 1 (ORPHA:36386, frequent)
- SPTLC1 (serine palmitoyltransferase long chain base subunit 1): Hereditary sensory and autonomic neuropathy type 1 (ORPHA:36386, frequent)
- SPTLC2 (serine palmitoyltransferase long chain base subunit 2): Hereditary sensory and autonomic neuropathy type 1 (ORPHA:36386, frequent)
- ATL1 (atlastin GTPase 1): Hereditary sensory and autonomic neuropathy type 1 (ORPHA:36386, frequent)
- F12 (coagulation factor XII): Congenital factor XII deficiency (ORPHA:330, very rare)
